Organism: Aspergillus nidulans FGSC A4
Source: Gene Ontology annotations
Aspect: molecular function
Evidence codes: IBA biological aspect of ancestor; IEA electronic annotation

Genes annotated directly (1):
- ANIA_00271: enables, IBA; IEA

GO term: dUTP diphosphatase activity
Catalysis of the reaction: dUTP + H2O = dUMP + H+ + diphosphate.
Identifier: GO:0004170
Synonyms: dUTP pyrophosphatase activity
Parent terms: is a nucleoside triphosphate diphosphatase activity
